# endothelial cell morphogenesis

Organism: Macaca mulatta
Source: Gene Ontology annotations
Aspect: biological process
Evidence codes: IBA biological aspect of ancestor; IEA electronic annotation

The change in form (cell shape and size) that occurs during the differentiation of an endothelial cell.

Genes annotated directly (4):
- CDH5 (cadherin 5): involved in, IEA
- COL18A1 (collagen type XVIII alpha 1 chain): involved in, IBA
- MET (MET proto-oncogene, receptor tyrosine kinase): involved in, IEA
- A0A5F7ZUN3: involved in, IEA

Identifier: GO:0001886
Parent terms: is a epithelial cell morphogenesis; part of endothelial cell development
